Disease: arthus reaction
Species: Danio rerio
Database: Alliance of Genome Resources disease annotations
Description: A hypersensitivity reaction type III disease that is characterized by local vasculitis, has symptom pain, edema, hemorrhage, or necrosis, and has material basis in deposition of antigen-antibody immune complexes in vascular or serosal walls.
Identifier: DOID:1556
Synonyms: arthus phenomenon; arthus type urticaria
Parent terms: is a hypersensitivity reaction type III disease
Evidence codes: IEA electronic annotation

Associated genes (1):
- cfd (complement factor D (adipsin)): implicated via orthology, IEA based on Cfd (Rno)
